Organism: Candida tropicalis MYA-3404
Source: Gene Ontology annotations
Aspect: cellular component
Evidence codes: IEA electronic annotation

Genes annotated directly (1):
- FIG1 (Fig1p): located in, IEA

GO term: mating projection membrane
The portion of the plasma membrane surrounding a mating projection, the projection formed by unicellular fungi in response to mating pheromone.
Identifier: GO:0070250
Parent terms: is a cell projection membrane; part of mating projection
